beta-Endorphin
Homo sapiens, Harmonizome dataset CTD Gene-Chemical Interactions

A polypeptide consisting of 31 amino acid residues in the sequence Tyr-Gly-Gly-Phe-Met-Thr-Ser-Glu-Lys-Ser-Gln-Thr-Pro-Leu-Val-Thr-Leu-Phe-Lys-Asn-Ala-Ile-Ile-Lys-Asn-Ala-Tyr-Lys-Lys-Gly-Glu. It is an endogenous opioid peptide neurotransmitter found in the neurons of both the central and peripheral nervous system and results from processing of the precursor protein proopiomelanocortin (POMC). (Chemical Entities of Biological Interest Ontology, CHEBI_10415)

Link: http://ctdbase.org/detail.go?type=chem&acc=D001615
Set type: chemical
Association: gene-chemical associations by manual literature curation
Measurement: association by literature curation

Genes (5):
MAPK1, NFKBIA, PLD2, MAPK3, CRH
